MP:0011635 abnormal mitochondrial crista morphology
Mus musculus, Enrichr library MGI Mammalian Phenotype 2017

Set type: genes associated with a phenotype

Genes (19):
- Acad8 (acyl-Coenzyme A dehydrogenase family, member 8)
- Hgsnat (heparan-alpha-glucosaminide N-acetyltransferase)
- Hprt1 (hypoxanthine phosphoribosyltransferase 1)
- Lrrk2 (leucine-rich repeat kinase 2)
- Cisd2 (CDGSH iron sulfur domain 2)
- Noa1 (nitric oxide associated 1)
- Afg3l2 (AFG3-like AAA ATPase 2)
- Abcg2 (ATP binding cassette subfamily G member 2 (Junior blood group))
- Pla2g6 (phospholipase A2, group VI)
- Cd44 (CD44 antigen)
- Vcp (valosin containing protein)
- Cdk5rap1 (CDK5 regulatory subunit associated protein 1)
- Ndufs4 (NADH:ubiquinone oxidoreductase core subunit S4)
- Tk2 (thymidine kinase 2, mitochondrial)
- Chdh (choline dehydrogenase)
- Muc2 (mucin 2)
- Adgrg6 (adhesion G protein-coupled receptor G6)
- Pex13 (peroxisomal biogenesis factor 13)
- Slc8a1 (solute carrier family 8 (sodium/calcium exchanger), member 1)
